Organism: Mus musculus
Source: miEAA, miRTarBase mature

microRNAs (17):
- mmu-miR-1195
- mmu-miR-1199-5p
- mmu-miR-132-3p
- mmu-miR-136-5p
- mmu-miR-190a-5p
- mmu-miR-212-3p
- mmu-miR-219a-5p
- mmu-miR-298-5p
- mmu-miR-3078-5p
- mmu-miR-3089-5p
- mmu-miR-3102-5p
- mmu-miR-377-3p
- mmu-miR-3968
- mmu-miR-466h-3p
- mmu-miR-546
- mmu-miR-677-5p
- mmu-miR-709

microRNA set: Elovl7
